# ETV6 human tf ARCHS4 coexpression

Organism: Homo sapiens
Source: Enrichr library ARCHS4 TFs Coexp
Set type: genes whose expression correlates most with the named gene across public RNA-seq samples
Resource: http://amp.pharm.mssm.edu/archs4

Genes (299):
AC093162.5, ADCY7, ADGRE1, ADGRE2, AF131216.1, AIF1, ANKRD13D, ANKRD28, APBB1IP, ARHGAP27, ARHGAP30, ARHGAP4, ARHGDIB, ARHGEF6, ARMH1, ARPC2, ARRB1, ATP2A3, ATP6V0A2, ATP8B4, ATXN7, BCL11A, BCL3, BST1, BTK,
C10orf95, C11orf21, C19orf38, C1orf162, C3orf80, CA13, CARD8, CASP1, CASP4, CAT, CCT6A3P, CD244, CD34, CD37, CD53, CD74, CD84, CDK6, CELF2, CGGBP1, CHST11, CIITA, CLEC7A, CLECL1, CMAHP,
CMTM3, CNOT6L, CNPY3, CNTRL, COL24A1, CPA3, CSF2RA, CTC-250P20.2, CTD-2576F9.1, CYTH4, DAPP1, DDX60L, DEF6, DENND3, DOCK11, DOCK2, DOCK5, DOCK8, DOK3, DPYD, DTX3L, DUSP10, ELF1, ELOBP4, EMB,
EMILIN2, EPSTI1, ERG, ERLIN1, ETS2, EVI2B, FAM117A, FAM30B, FAM30C, FAM78A, FCER1G, FCHSD2, FDCSP, FERMT3, FES, FLI1, FLT3, FMNL1, FNBP1, FOSL2, FUT4, GAB3, GANC, GAPT, GCSAML,
GIMAP2, GLIPR1, GNA13, GNA15, GOLGA8J, GOLGA8N, GPSM3, GRK2, GSDMD, GSTK1, GUSBP2, HACD4, HCLS1, HEXD, HHEX, HLA-DMA, HLA-DMB, HLA-DOA, HLA-DPA1, HLA-DPB1, HLA-DQB1, HLA-DRA, HLA-DRB1, HLA-DRB4, HLX,
HSD17B11, HSH2D, ICAM3, IFNGR2, IKZF1, IL15RA, IL17RA, INPP5D, IQGAP2, IRAK3, IRF1, IRF2BP2, IRF5, ITGA4, ITGA9, ITGAX, ITSN2, JAK3, KCNAB2, KCTD18, KLF6, KLHL6, KRT223P, LAIR1, LAPTM5,
LAT2, LCP1, LCP2, LGALS9, LILRA2, LILRA6, LMO2, LPCAT2, LRRC75A, LRRFIP1, LST1, LY75, LYL1, LYN, MACROH2A1, MAN2B1, MAP3K5, MAP3K8, MAP4K2, MAPK7, MAX, MBNL1, MCTP2, MFSD1, MLC1,
MOB1A, MPO, MS4A6A, MSRB3, MTCO1P46, MTMR14, MX2, MYB, MYD88, MYO15B, MYO1G, MYO9B, N4BP2L1, NCF4, NCKAP1L, NFE2, NFKB1, NFKBIZ, NMI, NOP53, NPR3, NRROS, NSMAF, OAF, ORAI3,
OSTN, P2RX1, PAN3, PARP9, PARVG, PDE7A, PIK3AP1, PIK3CG, PIK3R5, PLCB2, PLEK, PML, PNRC1, PPM1F, PPP1R36, PRAM1, PRKCD, PRMT2IP, PRSS57, PSMB8, PSTPIP2, PTK2B, PTPN6, PTPRE, PYCARD,
RAB37, RAC2, RAP1A, RASGRP2, RCSD1, RELT, RFLNB, RHBDF2, RHOG, RILPL2, RIN3, RITA1, RP11-163E9.1, RP11-445J14.1, RP11-488L18.4, RP11-546B8.3, RP11-578F21.3, RREB1, RUNX1, SASH3, SEMA4A, SEPTIN6, SERPINB1, SH3BGRL, SH3BP2,
SKAP2, SLC12A6, SLC22A16, SLC25A19, SLFN11, SMARCA2, SMC5, SMIM24, SNX20, SOCS2, SP100, SP110, SPI1, SPN, STAG3L3, STAT5A, STAT6, STING1, STK17B, STX11, STXBP2, SUSD6, SYK, SYNE3, TARBP1,
TBXAS1, TESMIN, TFEC, THEMIS2, TLR2, TNFSF12-TNFSF13, TNFSF13, TOR1AIP1, TPP1, TPT1, TRIM22, TRIM38, TSPAN32, UBA7, VAMP8, VAV1, VAV3, VOPP1, WDFY4, WDR88, WIPF1, XAF1, ZFP36L2, ZNF350
